Organism: Homo sapiens
Source: ChEA3 tissue library, all tissues
Content: genes co-expressed with the factor in samples of this tissue

Co-expressed genes (300):
ZNF415P1 SPATA33 POU5F1P5 RP11-12A20.12 AC013474.4 RP11-307A17.2 PKD1L2 RPL23AP47 EFCAB3 USHBP1 SETBP1 SIRAL2 ZBTB8B RP11-153M7.3 MCF2L2 ACOT11 FAM228B C2orf92 TCF23 RP11-73E6.2 PMFBP1 CFAP69 TASP1 HTN1 AP4S1
OR7D2 ASB3 ATP5F1AP10 RP11-201O14.1 ZNF674 CDKL5 OLA1P3 ZNF382 CCDC122 ZNF713 PLET1 RPAP2 AC156455.2 RP11-2I17.1 ZNF480 RP11-455G16.1 YWHAQP5 PLXNA2 SOX11 TCAF2 GATA1 PDE6A CA5A TRIM73 SPATA6L
ATP1A4 ADAMTSL3 INO80C C2orf81 ZNF793 CATSPERG RSKR KIAA2012 RP5-1000K24.2 LINC02210 AP006285.1 AP006285.2 PCDHGA8 CCDC30 PPP5D1P TMEM78 HINFP IZUMO2 KCNV1 TTC7B REDIC1 PDZD7 AL023806.1 ERVFRD-1 HCAR1
ZNF500 CCDC125 LINC02898 RPS6KA5 OPRD1 ATP6AP1L ZNF431 MTCO3P39 FAM227A CYB5R5 CTC-281F24.3 LUC7L MPV17L RP11-74M13.4 AC000367.1 C12orf76 ZNF785 RP11-801G16.2 STPG1 SEC14L6 POLN CFAP97D1 CTA-351J1.1 PGM5P2 RP11-646I6.3
ALG11 EML6 CCNH MTRFR ZNF670-ZNF695 PCDHA4 LETM2 TULP4 WTIP GTF2IP7 ZBTB25 KLHL24 METTL6 ZNF780A ZNF891 IGFL4 EYS RP11-551L14.4 ZNF665 INTU RP11-15G8.1 SLC25A45 HNRNPA1P54 NDUFAF5 TOGARAM2
ARHGAP28 FSIP2 GSTO2 FRK ABCA9 GNRHR2 KIAA1328 PRSS27 MIXL1 HELB RP11-536C10.3 TRMT10B ZNF564 SLFN12L AKR1B15 TSLIG3C CTD-2206N4.4 ASPA CCDC38 CALHM1 F2RL3 MED17 TMEM105 RP11-10O17.1 RP3-499B10.3
CCDC157 KLC3 FAM221A ZC3H11D CFAP92 ZNF8 TIGD1 KCNE4 AC008072.1 LHFPL5 ZNF99 TMEM212 TMC2 INSL6 CRPPA AL353662.1 C12orf60 CHRM5 CSPG4P12 RP11-386I23.1 AP002962.1 CATSPERB BCAS4 FBXO48 ZNF557
RP11-52B19.10 ZNF347 PAAF1 ZNF26 ZNF442 ZNF101 SCART1 MAGI2 RP11-295B17.6 P2RX5-TAX1BP3 N4BP2L2 ZNF430 MYCBPAP RILPL1 ZNF568 KCNG4 RP11-252A24.2 NXNL2 ZNF37BP SLC9A4 INGX ZNF397 FGF13 C5AR2 RAD51D
ZNF274 RP11-586D19.1 GRK4 CTD-2554C21.2 ZNF549 CCDC169 PCDHB1 EID2B PGBD4 PRSS30P RP11-308D16.2 MDM4 GSG1 PTRH2 CCDC90B RP11-201K10.3 CTD-2521M24.4 TMEM182 LYRM7 ZNF426 ZNF527 RP11-507K13.6 SHISA9 IRGQ ZNF774
ZNF124 RP11-402K9.1 CLN5 KIR3DX1 TTC39B NTAN1P2 CEP43 AC024560.3 ZNF19 RASEF RP11-617J18.1 FOXL2NB GRAMD4P3 ABHD1 NIM1K FBXO15 STOML1 CTD-3018O17.6 CEACAM22P CLCN3P1 NPFFR1 GTF2IRD2 AC007326.1 ZDHHC15 ADRB3
ZNF471 ZNF814 SLC60A2 ZYG11A HMGB3P14 ZNF83 CRYBB2P1 ANKLE1 AC006014.7 ZSCAN30 CIBAR1P2 GABPB2 CACNB4 BNIP3P28 SPATA9 SLC36A2 CFAP221 SLC35E3 RP11-568K15.1 TMEM213 REXO1L1P TSEN2 CRX EPPIN ZNF708
SNX29P2 ODF2L ZNF519 NRBF2P5 DZANK1 BRAFP1 CHRNB4 ZNF100 SAG AL354828.2 METTL22 GALR1 RP1L1 FAAP24 FLJ42102 NXPH1 KLRD1 TEX9 SANBR RP11-524C21.1 PATE4 RP11-570L14.1 ACKR2 GLIPR1L2 AMN1

Transcription factor: ZNF611 (zinc finger protein 611)
